Transcription factor: Foxl2 (forkhead box L2)
Species: Mus musculus
Database: TFLink, small-scale evidence

Targets (3):
- Fshb (follicle stimulating hormone beta): inferred by curator [TRRUST]; PMID 29087512, 24739304
- Mc2r (melanocortin 2 receptor): inferred by curator [TRRUST]; PMID 20650879, 29087512
- Sf1 (splicing factor 1): chromatin immunoprecipitation assay, inferred by curator [GTRD, TRRUST]; PMID 29087512, 24451388, 27924024
